Relations of Homo sapiens DSCAM in MSigDB transcription factor motif sets, through Pathway Commons

DSCAM has its expression controlled by ARNT; EGR2; FOXA1 [PMID 16009131]; GTF2A1; GTF2A2; HIF1A; LEF1; MAX; MAZ; MEIS1; MYB; MYC; MYOD1; PAX4; PAX6; POU1F1; POU2F1; PRRX2; REPIN1; SREBF1; TCF3; TFAP2A; TFAP2C; TFCP2; VSX1.
DSCAM has its expression controlled by YY1; ZEB1.